Gene set: EFO-21
Species: Homo sapiens
Database: Enrichr library DepMap CRISPR GeneDependency CellLines 2023
Set type: genes whose CRISPR knockout reduces the fitness of a cancer cell line
Resource: https://depmap.org/

Genes (303):
RBM4B, NOSIP, CARM1, KIDINS220, RAB10, RPL35A, ZNHIT1, HAPLN2, TSPYL5, BET1, NCKAP1, PDCL, SLC3A2, BNIP2, CHTOP, UBA5, CD177, EMC4, ITGB3, PARD3, SLC7A5, SMS, ZFX, TSGA10IP, KDM4A,
PC, RNF168, CNOT2, TMEM127, NDUFB1, GOLGA8N, WDR26, LCE2C, IPPK, OTUB1, STAMBP, OR4C46, CNN2, RPL7L1, ARF1, PIK3R4, DPY30, HAX1, DPM3, CRYGD, KIAA2013, SLC2A1, COIL, KIF14, SPRR1B,
CTC1, FADD, RBM10, CCDC22, RCOR1, PRRC2A, RPL36A, BRD7, ZNF511, UFL1, FIS1, PGM3, NSRP1, TRAF3, H2BC26, C3orf38, SCYL1, PKN2, C9orf78, SETDB1, CWC25, FBXO42, KIFBP, CDK5RAP3, ADSS2,
VPS16, PDCL3, GMNN, TEDC1, RB1CC1, NAMPT, MRPS35, PYM1, NRDC, HSBP1, ILK, UBIAD1, OR7G3, RASA4, ZNF217, SLC38A2, CNOT7, BAP1, VPS36, BRD2, FERMT2, LCE1B, EEF1A1, INTS4, DNAJC19,
TAB2, OST4, RPL15, FBLIM1, USP14, RNF31, FAM25A, ATXN10, UXS1, ZFR, SOWAHC, RPL6, SNRPD3, RPSA, SINHCAF, RBM27, DLG5, DCTN1, HAPSTR1, WASF2, ZC3H13, ELOF1, RHOC, H3-4, RRN3,
DNAJB6, RABGEF1, ZNF593, CSDE1, YWHAZ, MPHOSPH6, CHCHD5, CXADR, TAF13, NFE2L1, LLPH, ATP5PO, POLR1G, C10orf95, LARP4, MAP3K7, ZNF689, PRAMEF18, DDA1, TEAD1, INTS14, ZC3H10, NFYA, NUTM2A, ASH1L,
PRCC, CNOT9, ZNF687, VPS52, EHMT2, NSMCE2, EMC2, CPSF7, CDC42SE1, NME2, YTHDF2, PAQR6, HSPA13, CCNE1, UBC, ZRANB2, MYBL2, IDH3A, CIT, RNASEK, SDHA, GRAP, CA5A, EMC1, HNRNPA1L2,
RTTN, ITGAV, EEFSEC, CCDC6, RPL21, CENPO, LEMD2, TRAF2, LCE1F, CENPP, MEN1, AGAP2, DICER1, NAA35, NCOA5, PSTK, UQCR10, SLC25A51, TACC3, PSRC1, SMG1, GOLGA8R, CHTF8, SEPHS2, KRT8,
PUM1, DDRGK1, GSDMA, KLF5, KNTC1, ANKRD36, ZNF468, UBE2V1, HNRNPA1, RPS10, NUP58, UAP1, RGPD4, TM7SF2, TAF6L, UFM1, SLC25A41, MUC20, BRCA1, PPCS, XPR1, SSBP3, VCF2, AMY2A, EIF1AY,
SMIM3, AVPR1A, TBL1XR1, KRTAP5-3, SDHAF2, IMPDH2, PNISR, ZNF273, ATP5PF, ATXN7L3, LENG8, TSEN34, NPM1, IKBKG, MALL, MAP1LC3B, HNF1B, PDCD6, DYNLT2B, TRAF6, LENG1, KRTAP21-1, NAF1, RPL23A, DDI2,
WWTR1, AAAS, KMT5B, FAAP20, SCNM1, LGALS7B, CTDNEP1, MTMR4, GGNBP2, MAEA, NFE2L3, NGLY1, PLAA, STRIP1, RBM15, TFG, NPM3, DLST, WDR70, FBXW7, KRTAP4-3, TLN1, ZBTB12, RPL13A, RELA,
C18ORF21, MBTD1, CBLL1, ATG9A, UFC1, MSL1, ZNF638, RFK, ORC3, ALPK3, SCG5, NIPBL, AHCYL1, RPS2, H2AC7, MARK2, INTS15, SUMO2, FCGR1A, ZMYND8, PCNX3, KAT2A, WDR36, PNKP, GGT1,
SOX17, RAB7A, MZT2A
